Organism: Aspergillus nidulans FGSC A4
Source: Gene Ontology annotations
Aspect: biological process
Evidence codes: IBA biological aspect of ancestor

Genes annotated directly (2):
- ANIA_05623 (DEAD/DEAH box helicase): involved in, IBA
- ANIA_00894 (ATP-dependent RNA helicase helA): involved in, IBA

Further genes annotated to more specific terms (8):
ANIA_00951, ANIA_02508, ANIA_02971, ANIA_04723, ANIA_06577, ANIA_08780, ANIA_10784, trm5

GO term: mitochondrial RNA processing
The conversion of a primary RNA molecule transcribed from a mitochondrial genome into one or more mature RNA molecules; occurs in the mitochondrion.
Identifier: GO:0000963
Parent terms: is a RNA processing; is a mitochondrial gene expression; part of mitochondrial RNA metabolic process
Child terms with annotated genes: mitochondrial RNA 5'-end processing (2); mitochondrial RNA 3'-end processing (2); mitochondrial tRNA processing (7)
